esophageal carcinoma
Homo sapiens, Harmonizome dataset DISEASES Text-mining Gene-Disease Association Evidence Scores

Tumors or cancer of the ESOPHAGUS. (Experimental Factor Ontology, EFO_0002916)

Set type: disease
Association: gene-disease associations from automated text-mining of biomedical literature
Measurement: association by text-mining

Genes (406):
TP53, ECRG4, ATP12A, ATP4A, CCND1, NAA10, PTGS2, ZNF135, ERBB2, EGFR, BABAM2, CDKN2A, METTL21A, PLCE1, SMUG1, FGF4, NAIF1, TMPRSS11A, CDH1, FHIT, TNRC6C, KLK7, PCNA, ZNF207, MMP2,
THSD1, RNGTT, GPX7, BAX, PDPN, GRB7, COX7A2, TYMP, MAL, RPL28, GOSR1, ZXDC, DELEC1, CASP3, B4GALT5, CDX2, MTA1, BIRC5, FSCN1, DEGS2, BTG1, MAGOH, GSTP1, TEF, GP5,
MTMR9, SBK1, MAGOHB, ZNF296, CBX8, VEGFC, CRIP2, TGM3, HPD, CTNNB1, CXCR4, GADD45A, SLC22A17, MKI67, SI, ALDH2, RPL7P32, MIR203A, CDKN1B, CCNB1, COXFA4, FZD2, NPY1R, YES1, VEGFA,
GPR17, GAST, HRAS, NXN, MUC2, ANXA5, CCNG2, CDK4, SAMM50, MMP7, TERT, CD34, POLB, FZD7, MMP9, ALB, SLC52A3, MAGEB1, NMT2, MDM2, MUC4, MDC1, CRIP1, ABCA5, JUN,
MAP7, ZNF217, AKT1, MCRS1, MUC6, MUC1, MIR21, S100A4, SLC7A5, TIMP3, IFNA5, CXCL3, CENPH, CD44, DEPDC1, NBL1, EGR1, BCL2L1, IL6, MMP1, EBF2, BMI1, CCN4, GPX2, SSRP1,
STAT3, ANKRD11, ADIPOR2, KRT4, FOS, GNL3L, FCGBP, MIR145, CCN1, NMUR2, DEGS1, CCDC88A, DHX15, PCCA, SART3, LEP, GP6, RPL7, PLAU, SLC2A8, S100A2, PTGER4, TGFB1, ADIPOR1, STMN1,
TNFRSF6B, SSTR3, CDKN1A, TUBE1, MAGEA6, PAG1, CHEK1, RPL3, PDGFA, EBAG9, CD86, DUSP6, NEIL2, MAN2C1, ANKRD2, GSTA4, CYP1A1, RPS15, MYDGF, RECK, HIF1A, KRAS, CD6, NUMB, PTHLH,
PIK3CA, NME1, RBBP8, DYRK2, SPRR3, MIR215, CXCL14, GSTA3, FKBP6, GSTA2, RARG, MYH3, RUNX3, PLK1, GSTA1, GCAT, NLN, TFPI2, LDHB, PDGFB, TERF1, TYMS, PRTN3, KRT16, TAGLN2,
LEPR, FZD10, LAMC2, RAB11A, GSTM1, MIR31, SLC2A12, HPSE, HPGDS, CKS2, ODC1, CDK2AP1, NRAS, EPS8, FASLG, PIN1, SCO1, ERCC1, IL20RB, CYTL1, MYC, PINX1, DAP, ABO, BIRC2,
RAB3D, MIR185, ABCE1, RFC3, PTPN1, DNTT, SART1, CD80, MIR223, ATP5F1B, CLDN3, PCDH10, SLC2A6, ELP1, SCGB2A1, HOXC6, PRDX1, TIMP1, CRP, IGF1R, MMP28, ONECUT3, NDRG1, FGF8, RNPEP,
BBS5, IL27, MSH3, TAC1, NDUFS3, CLEC11A, RAD18, SCGB1D1, FGFR2, ADAMTS9, HDAC1, CLDN4, PIR, SFRP1, IL2RA, IL20RA, ARTN, DNMT1, SRC, DFFA, RBM15, PDGFRB, HAT1, MUC5B, ITGA3,
INHBA, PERP, CD83, EPHX1, ADCY1, GML, MMP11, RELN, COL4A2, TSPO, GHRL, RARB, KRT14, ABCB1, FASN, FAP, FOXF1, TNFRSF25, NCOA3, SRSF1, ALYREF, CCNE1, CDC25C, GPX1, MACC1,
CDH20, SSX4, SSX4B, DSG1, CTAG2, SULF2, SEL1L, RASSF1, MT2A, EEF2, SRY, PTF1A, IL22RA1, SFRP2, AXIN1, MUC7, MUC3A, CNTLN, SFRP5, RAD23B, RAD51, CARD9, EVPL, CGB7, CGB5,
ELF3, CGB3, CGB8, S100A10, MIB1, AURKB, GNLY, MYBL2, FOXN1, NDUFAB1, LY75, AMACR, AKT3, TPM2, SNRPN, AKR1C2, SFRP4, GYPE, WIF1, EIF4E, AXIN2, BTRC, P4HTM, APC, MXI1,
NOX5, ABCC3, TPM1, PDCD4, TACR3, REEP5, TMEM51, PLA2G10, HNF1B, ERCC4, KAT5, PPP1R15A, KRT13, EGR3, DKK1, AURKA, BCL10, RUNX2, CDX1, CYP26A1, GPBAR1, MMP13, GSTM5, TACR2, NFIC,
ETV1, NFIX, ATR, CDC25B, EIF2AK3, GADD45B, PLA2G2A, SLC2A9, EBF1, AICDA, PYY, CALD1, ALLC, PGC, IL1B, PTGDR, GATA6, SERPINB2, APPL1, GSTT2, GATA4, LMX1B, HK1, HES5, GZMA,
GSTT2B, IGF2, ETV4, GSTZ1, ITGA6, PADI4
